GO term: cellular respiration
Species: Danio rerio
Database: Gene Ontology annotations
Description: The enzymatic release of energy from inorganic and organic compounds (especially carbohydrates and fats) which either requires oxygen (aerobic respiration) or does not (anaerobic respiration).
Identifier: GO:0045333
Synonyms: oxidative metabolic process; oxidative metabolism
Parent terms: is a energy derivation by oxidation of organic compounds
Child terms with annotated genes: aerobic respiration (74); respiratory electron transport chain (39)
Aspect: biological process
Evidence codes: IEA electronic annotation; IMP mutant phenotype

Genes annotated directly (5):
- wfs1b (Wolfram syndrome 1b (wolframin)): acts upstream of or within, IMP PMID:35325133
- sfxn4 (sideroflexin 4): acts upstream of or within, IMP PMID:24119684
- reep1 (receptor accessory protein 1): acts upstream of or within, IMP PMID:36834939
- tcap (titin-cap (telethonin)): acts upstream of or within, IMP PMID:35372370
- mrpl24 (mitochondrial ribosomal protein L24): involved in, IMP PMID:32344152

Genes annotated directly: involved in, IEA (4):
- coq10a (coenzyme Q10A)
- coq10b (coenzyme Q10B)
- sdhb (succinate dehydrogenase complex, subunit B, iron sulfur (Ip))
- si:ch73-141c7.1 (si:ch73-141c7.1)

Further genes annotated to more specific terms (79):
adpgk2 aifm2 aldob aldoca aldocb atp5f1e atp5mf becn1 cln5 cox4i1l cox5ab cox5bb cox6c cox7a1 cox7a2b cox7a2l cox8a cox8b cs cycsb eno1a eno4 fh gapdh gba1
gck gpia gpib hkdc1 idh3g insra mdh1aa mdh1b mt-co1 mt-co3 mt-nd1 mt-nd2 mt-nd3 mt-nd4 mt-nd5 mtfr1 mtfr2 ndufs2 ndufs4 ndufs7 ndufs8b ndufv3 ogdhb ogdhl pdha1a
pdha1b pdhx pfkla pfklb pfkmb pfkpa pfkpb pgam1b pkma pkmb pm20d1.1 pm20d1.2 ppargc1a sdha sdhaf2 sdhc sdhda sdhdb si:ch211-226l4.6 si:dkey-21c1.4 si:dkey-85n7.8 smpd1 suclg2 tpi1a tpi1b
uqcc3 uqcr10 uqcr11 uqcrq
